Organism: Mus musculus
Source: Enrichr
Each entry lists genes associated with a phenotype.

Calcified Artery MP:0006133: Kl, Mgp, Abcc6, Enpp1, Fam20a, Tnfrsf11b, Tmem174
Calcified Joint MP:0003200: Smad3, Fgf9, Enpp1, Ank, Prg4, Bmal1, Nid2
Calcinosis MP:0003195: Kl, Nt5e, Casr, Galnt3, Abcc6, Enpp1, Fshr, Sod2
Catalepsy MP:0002822: Faah, Abcb1b, Scn10a, Cnr1, Drd2, Rxrg, Snca
Caudal Vertebral Transformation MP:0004614: Hotair, THUMPD3-AS1, Sytl1, Rpl38, Hoxc13, Hoxd9, Hoxc10
Cecum Inflammation MP:0009481: Tgfb1, Ccr1, Il10, Prkdc, Il2rg, Il6st, CCL18, Nfkb1
Choroidal Neovascularization MP:0005546: Ccr2, Ap1g1, CCL13, THUMPD3-AS1, Cx3cr1, Cd59a, Vldlr, Cd44
Chromatolysis MP:0002883: Atp8a2, Cdk5, Dst, Pitpna, Zfp106, Gdap1
Ciliary Body Hypoplasia MP:0013743: Foxc1, Lmx1b, Pxdn, Foxf2, Mitf, Lgr4
Clinodactyly MP:0006253: Pdgfrb, Nsdhl, Myt1l, Npr3, Tulp3, Hoxd12, Hoxa13
Cognitive Inflexibility MP:0014115: Cntnap2, Grm5, Dyrk1a, Tbr1, Arid1b, Comt, Tardbp, Trim67
Collapsed Reissner Membrane MP:0006024: Kcne1, Tbx1, Kcnj10, Kcnq1, Slc12a2, Slc4a7
Colorless Urine MP:0011413: Vamp8, Mocos, Aga, Pdss2, Cys1, Aprt, Aqp2
Common Truncal Valve MP:0010589: Vangl2, Brd2, Tcf7l2, Sema3c, Ssr2, Pax3
Constricted Vagina Orifice MP:0001143: Kit, Gnrhr, Kiss1r, Lepr, Lbr, Ovol1
Cornea Scarring MP:0001316: Cstb, Adam17, Lmx1b, Sirt6, Tgfa, Egfr
Coronary Fistula MP:0010476: Dync2h1, Hectd1, Nat8, Gja1, Dnaaf4, Sufu, Gpc3, Megf8
Crypts Of Lieberkuhn Abscesses MP:0000491: Abcb1b, Was, Pik3cd, Foxp3, Cftr, Il2
Decreased CD4-positive NK T Cell Number MP:0013519: Ppp3cb, Cog6, Gmds, Clpp, Cd38, Sik3, Gpr83, Pdia6
Decreased CD4-positive, Alpha-Beta Memory T Cell Number MP:0010836: Nfkbia, Ptprc, Traf3ip3, Il27, Irf5, Slc1a5, Zfp335
Decreased DN1 Thymic pro-T Cell Number MP:0010130: Prkch, Snrnp40, Cdk6, Syk, Mcm4, Ikzf1, Prkcq
Decreased DN2 Thymocyte Number MP:0010132: Tle4, Cdk6, Lrrc8a, Bcl11a, Zbtb1, Ikzf1, Msi2
Decreased DN4 Thymocyte Number MP:0010136: Prkch, Ptprc, Ptcra, Snrnp40, Cdk6, Lrrc8a, Pole3, Zbtb1
Decreased DNA Replication MP:0021086: Fen1, Gins3, Paxip1, Pura, Rel, Rtel1, Mcm3
Decreased KLRG1-positive NK Cell Number MP:0012768: Il18bp, Tmem127, Gmds, Duoxa2, Arpc1b, Cnot4, Trappc9, Sik3
Decreased Langerhans Cell Number MP:0008119: Csf1r, Il34, Itgb6, Hbs1l, Clec10a, Cd207, Tnfsf11
Decreased Ly6C-positive Mature NK Cell Number MP:0013675: Cog6, Gmds, Arpc1b, Tent5a, Sik3, Prkab1, Bach2
Decreased Paneth Cell Number MP:0013486: Mex3a, Spdef, Myc, Htr2a, Tvp23b, Cbfa2t2
Decreased QRS Amplitude MP:0010394: Sgcd, Gja1, Eya3, Dsg2, Srsf5, Foxp2
Decreased Schwann Cell Number MP:0001107: Ngfr, Erbb3, Lama4, Serpine2, Nrg1, Pex10, Sox10, Lpar1
Decreased T-helper 17 Cell Number MP:0010220: Cd274, Cd5, Mir155, Zranb1, Arid5a, Slc1a5, Batf
Decreased T-helper 2 Cell Number MP:0008091: Il4ra, Ebi3, Il13, Nfatc2ip, Stat6, Chi3l1
Decreased T-helper Cell Number MP:0013764: Ppp3cb, Gda, Cog6, Gmds, Hbs1l, Cd38, Sik3, Vps13a
Decreased Activated T Cell Number MP:0001830: Il23a, Fas, Dock8, Sell, Bcl10, Atm, HLA-G
Decreased Adrenal Gland Zona Fasciculata Size MP:0014287: Crhr1, Pomc, Pdpk1, Crh, Nr3c1, Pbx1
Decreased Adrenaline Level MP:0030762: Adcyap1, Chgb, Chga, Pnmt, Cyp11a1, Nr3c1
Decreased Adrenocorticotropin Level MP:0005128: Pomc, Pcsk1, Phf6, Sox2, Lhx3, Insm1, Pax6, Gnrh1
Decreased Airway Resistance MP:0010936: Pald1, Pla2g4a, Cby1, Clca1, Lamc2, Adamts7, Ccr4, Npsr1
Decreased Behavioral Withdrawal Response MP:0009776: Crhr1, Creb1, Gria1, Rgs4, Calca, Gpr139, Oprm1
Decreased Blood Uric Acid Level MP:0008822: Cebpd, Mocos, Xdh, Dll1, Pitx3, Mocs2, Oit3

Collection: MGI Mammalian Phenotype Level 4 2024
